HEMICHOLINIUM-3
Homo sapiens, DGIdb

Targets (4):
- ALDH1A1 (aldehyde dehydrogenase 1 family member A1): DTC
- EHMT2 (euchromatic histone lysine methyltransferase 2): DTC
- SLC44A1 (solute carrier family 44 member 1): inhibitor; GuideToPharmacology
- SLC5A7 (solute carrier family 5 member 7): inhibitor; GuideToPharmacology
